necroptotic signaling pathway
Xenopus tropicalis, Gene Ontology annotations

The series of molecular signals which triggers the necroptotic death of a cell. The pathway starts with reception of a signal, is characterized by activation of receptor-interacting serine/threonine-protein kinase 1 and/or 3 (RIPK1/3, also called RIP1/3), and ends when the execution phase of necroptosis is triggered.

Identifier: GO:0097527
Synonyms: necroptosis signaling pathway; necroptotic signal transduction
Parent terms: is a signal transduction; part of necroptotic process
Aspect: biological process
Evidence codes: IBA biological aspect of ancestor

Genes annotated directly (3):
- fas (Fas cell surface death receptor): involved in, IBA
- tnfrsf10b (tumor necrosis factor receptor superfamily member 10b): involved in, IBA
- mlkl (mixed lineage kinase domain-like): involved in, IBA
